Gene list: dynlt1
Organism: Homo sapiens
Source: Harmonizome dataset GeneRIF Biological Term Annotations
Set type: biological term
Association: gene-biological term associations from literature-supported statements describing functions of genes
Measurement: association by literature curation
dynein, light chain, Tctex-type 1. This gene encodes a component of the motor complex, cytoplasmic dynein, which transports cellular cargo along microtubules in the cell. The encoded protein regulates the length of primary cilia which are sensory organelles found on the surface of cells. The protein encoded by this gene interacts with viral proteins, like the minor capsid protein L2 of human papillomavirus, and is required for dynein-mediated delivery of the viral nucleic acid to the host nucleus. This protein interacts with oncogenic nucleoporins to disrupt gene regulation and cause leukemic transformation. Pseudogenes of this gene are present on chromosomes 4 and 17. Alternative splicing results in multiple transcript variants encoding different isoforms. [provided by RefSeq, Apr 2014] (NCBI Entrez Gene Database, 6993)

Genes (6):
DYNLT1, MAP4, VDAC1, HCRT, HCRTR1, DYNLT3
